Disease: Simpson-Golabi-Behmel syndrome
Species: Homo sapiens
Database: DisGeNET, all sources
UMLS: C4317043
Class: Disease or Syndrome

Score 0.1 to 0.3 (1):
GPC3

Score below 0.1, mostly text-mined (8):
- GPC4 (glypican 4)
- AFP (alpha fetoprotein)
- CTNNB1 (catenin beta 1)
- GPC5 (glypican 5)
- GHR (growth hormone receptor)
- GPC1 (glypican 1)
- HPRT1 (hypoxanthine phosphoribosyltransferase 1)
- GPC6 (glypican 6)
